microRNA set: C9orf147
Species: Homo sapiens
Database: miEAA, NPInter precursor

microRNAs (2):
hsa-mir-448 hsa-mir-29c
